Organism: Homo sapiens
Source: miEAA, GO Annotations indirect mature

microRNAs (107):
hsa-miR-3065-3p, hsa-miR-766-3p, hsa-miR-4465, hsa-miR-6770-5p, hsa-miR-5584-5p, hsa-miR-17-5p, hsa-miR-4489, hsa-miR-2053, hsa-miR-3677-3p, hsa-miR-185-3p, hsa-miR-3150b-5p, hsa-miR-29a-3p, hsa-miR-6883-5p, hsa-miR-6736-3p, hsa-miR-4439, hsa-miR-106b-3p, hsa-miR-154-5p, hsa-miR-762, hsa-miR-519d-3p, hsa-miR-564, hsa-miR-3153, hsa-miR-1297, hsa-miR-193a-3p, hsa-miR-4267, hsa-miR-6797-5p,
hsa-miR-31-3p, hsa-miR-195-5p, hsa-miR-4511, hsa-miR-6739-5p, hsa-miR-3177-3p, hsa-miR-3972, hsa-miR-548b-3p, hsa-miR-218-2-3p, hsa-miR-2110, hsa-miR-106b-5p, hsa-miR-758-5p, hsa-miR-323b-5p, hsa-miR-584-5p, hsa-miR-15a-5p, hsa-miR-142-3p, hsa-miR-93-5p, hsa-miR-16-5p, hsa-miR-3613-3p, hsa-miR-181c-3p, hsa-miR-4513, hsa-miR-4446-5p, hsa-miR-4272, hsa-miR-4283, hsa-miR-641, hsa-miR-6855-3p,
hsa-miR-6867-3p, hsa-miR-3148, hsa-miR-494-5p, hsa-miR-1306-5p, hsa-miR-4728-5p, hsa-miR-6074, hsa-miR-20a-5p, hsa-miR-193b-3p, hsa-miR-148a-5p, hsa-miR-3617-5p, hsa-miR-26b-5p, hsa-miR-1253, hsa-miR-4271, hsa-miR-3151-5p, hsa-miR-5186, hsa-miR-149-3p, hsa-miR-29b-3p, hsa-miR-99a-5p, hsa-miR-583, hsa-miR-629-3p, hsa-miR-374a-5p, hsa-miR-3194-5p, hsa-miR-98-5p, hsa-miR-8089, hsa-miR-15b-5p,
hsa-miR-7855-5p, hsa-miR-508-5p, hsa-miR-4700-5p, hsa-miR-29c-3p, hsa-miR-6785-5p, hsa-miR-1202, hsa-miR-4492, hsa-miR-141-3p, hsa-miR-671-5p, hsa-miR-6813-3p, hsa-miR-410-5p, hsa-miR-26a-5p, hsa-miR-6857-3p, hsa-miR-627-3p, hsa-miR-4725-3p, hsa-miR-4667-5p, hsa-miR-5697, hsa-miR-338-3p, hsa-miR-605-3p, hsa-miR-20b-5p, hsa-miR-6733-5p, hsa-miR-6780b-5p, hsa-miR-4710, hsa-miR-5001-5p, hsa-miR-3679-3p,
hsa-miR-3944-3p, hsa-miR-3136-5p, hsa-miR-3150a-5p, hsa-miR-4668-5p, hsa-miR-1249-5p, hsa-miR-4498, hsa-miR-4738-5p

microRNA set: male pronucleus (GO:0001940)
